Organism: Homo sapiens
Source: MSigDB 2026.2.Hs, Human Phenotype Ontology

Members (13):
- NKX2-1 (NK2 homeobox 1)
- FOCAD (focadhesin)
- COG1 (component of oligomeric golgi complex 1)
- NSD1 (nuclear receptor binding SET domain protein 1)
- SIX1 (SIX homeobox 1)
- APC2 (APC regulator of Wnt signaling pathway 2)
- KDM6A (lysine demethylase 6A)
- EYA1 (EYA transcriptional coactivator and phosphatase 1)
- SYK (spleen associated tyrosine kinase)
- NFIX (nuclear factor I X)
- PSMD12 (proteasome 26S subunit, non-ATPase 12)
- KMT2D (lysine methyltransferase 2D)
- DDR2 (discoidin domain receptor tyrosine kinase 2)

Set: HP_CHOLESTEATOMA
Cholesteatoma. Cholesteatoma is a benign but potentially destructive growth consisting of keratinizing epithelium located in the middle ear and/or mastoid process. In cholesteatoma, a skin cyst grows into the middle ear and mastoid. The cyst is not cancerous but can erode tissue and cause destruction of the ear. [https://orcid.org/0000-0002-0736-9199]
Exact source: HP:0009797
